# B cell, placenta full term

Organism: Homo sapiens
Source: Human Reference Atlas ASCT+B tables
Organ: placenta full term
References: doi:10.3390/cells1041061; doi:10.1016/j.jcyt.2017.03.001; doi:10.1186/s13287-017-0757-1; doi:10.1095/biolreprod51.4.739; doi:10.1095/biolreprod.108.075226

Gene markers (3):
- HLA-DRA (major histocompatibility complex, class II, DR alpha)
- SDC1 (syndecan 1)
- CD44 (CD44 molecule (IN blood group))

Located in: endometrial stroma
